Pathway: BIOCARTA_CHEMICAL_PATHWAY
Species: Rattus norvegicus
Database: MSigDB C2, Enrichment Map gene sets
Note: members projected from human orthologs

Genes (18):
Akt1, Apaf1, Atm, Bad, Bax, Bcl2, Bid, Casp3, Casp6, Casp7, Casp9, Eif2s1, Parp1, Prkca, Prkcb, Stat1, Tln1, Tp53
